# X chromosome

Organism: Canis lupus familiaris
Source: Gene Ontology annotations
Aspect: cellular component
Evidence codes: IEA electronic annotation

The sex chromosome present in both sexes of species in which the male is the heterogametic sex. Two copies of the X chromosome are present in each somatic cell of females and one copy is present in males.

Genes annotated directly (2):
- CDK2 (cyclin dependent kinase 2): located in, IEA
- SIN3B (SIN3 transcription regulator family member B): located in, IEA

Further genes annotated to more specific terms (4):
LRIF1, MACROH2A1, MACROH2A2, SMCHD1

Identifier: GO:0000805
Parent terms: is a sex chromosome
Child terms with annotated genes: Barr body (4)
